# positive regulation of kidney development

Organism: Bos taurus
Source: Gene Ontology annotations
Aspect: biological process
Evidence codes: IEA electronic annotation

Any process that increases the rate, frequency or extent of kidney development. Kidney development is the process whose specific outcome is the progression of the kidney over time, from its formation to the mature structure. The kidney is an organ that filters the blood and excretes the end products of body metabolism in the form of urine.

Genes annotated directly (1):
- SOX8 (SRY-box transcription factor 8): involved in, IEA

Further genes annotated to more specific terms (3):
NOG, PPP3CA, RET

Identifier: GO:0090184
Parent terms: is a positive regulation of developmental process; is a positive regulation of multicellular organismal process; is a regulation of kidney development
Regulates: positively regulates kidney development
Child terms with annotated genes: renal vesicle induction (1); positive regulation of metanephros development (1); positive regulation of glomerulus development (3)
